ZSCAN18 (zinc finger and SCAN domain containing 18)
Homo sapiens, ChEA3 tissue library, breast

Content: genes co-expressed with the factor in samples of this tissue

Co-expressed genes (300):
TNFRSF14, NISCH, LTBP3, FHIP2B, FCGRT, SHC2, SNRNP70, MIB2, SPPL2B, ECHDC2, TSPOAP1, PCED1A, GSDMD, HDAC7, APBB3, PLEKHH3, TMEM259, PPP1R12C, TSC2, NFATC4, MXRA8, SLC27A1, SIX5, ARHGEF17, TYK2,
LZTS2, PHF1, PIGQ, HDAC6, CLCN7, TTLL3, TNK2, NFIC, DTX3, STAT6, BBS1, KDM4B, ZNF862, TUBGCP6, MYO15B, PIP5K1C, MAPK8IP3, WDR6, GRAMD1A, YJU2B, SGSM2, DCHS1, WASH2P, D2HGDH, DMPK,
MED25, MAU2, TBC1D17, ZDHHC1, RP11-949J7.8, TNS2, ENGASE, TECPR1, TCIRG1, ADAMTS10, STAB1, RALGDS, IDUA, RGL2, LZTR1, RFNG, MTMR9LP, FAM193B, LAMB2, SORBS3, RHOT2, SLC49A3, TMEM8B, SLC22A17, AEBP1,
JMJD7-PLA2G4B, SYMPK, RAB11B, PKD1P6, IKBKB, ZMIZ2, CIC, FAAP100, KAT2A, LENG8, PIDD1, PTOV1, ZBTB48, MZF1, GABBR1, NUMA1, VILL, ABHD17A, MAN2C1, CROCC, EML3, INTS11, SCAMP4, TLE2, AKAP8L,
AKAP17A, WASH7P, HEXD, C1orf159, TAF1C, CLASRP, CBX7, ZNF358, CAPN10, NPIPA1, WDR13, ADCY4, ARHGEF25, PNPLA7, PKD1, TNRC18, CTBP1, ARID5A, VASH1, ABTB1, LIMS2, SCRN2, CSAD, SIRT3, POLRMT,
GHDC, CRACR2B, TEPSIN, HDAC5, PRR12, PALD1, MUM1, NCKAP5L, GAA, RP11-514P8.6, WDR90, FAM156B, USP20, AC138969.4, PLXNB1, ANO8, TMEM175, RING1, CAMTA2, ARHGAP33, AP1G2, AGAP6, TELO2, WASH6P, CPLX1,
NEIL1, FASTK, FZR1, XAB2, TLE5, ZNF865, AGAP4, ACAP3, ARAP1, WASHC1, GFOD3P, MAP1S, ENKD1, PILRB, TBKBP1, SPSB3, ASAP3, SLC12A7, PLA2G4B, RUSF1, WASH3P, LMF2, ATP13A1, ACBD4, MEGF6,
LMF1, MAP3K6, MCF2L, RP11-1212A22.1, APBB1, THBS3, HSF4, FAAH, MAP1LC3A, ATN1, MLLT6, NOTCH4, DMAP1, SGSM3, CHKB, RERE, NOXA1, FES, TPCN1, GGA1, CALCOCO1, PNPLA2, FLYWCH1, WDTC1, EBF4,
TRPM4, ANAPC2, SEMA6C, EFS, SHFL, STK36, ARHGEF40, LRCH4, NUCB1, BTBD2, PLD3, EVA1B, RAI2, PARP3, CERS4, GSTM2, EZH1, PPOX, CCNL2, PLEKHA4, SBNO2, OBSL1, CFAP410, DGKQ, WBP1,
ZNF444, CNKSR1, TMEM198B, RHPN1, LTBP4, ZNF775, NCOR2, SLC38A10, PARP10, POLM, ARVCF, COL6A1, MBD6, ENG, ARHGEF10L, TRMT2A, HDAC10, ARFGAP1, FBXW4, IRF3, CRELD1, BHLHE40, SYNGAP1, IFT140, EHMT2,
TMEM86B, ABCA7, SH2D3C, CUL9, MCRIP1, DHX58, COL18A1, ADAMTSL2, CPT1B, NR4A1, COL6A2, LCAT, INPP5E, C1QTNF5, FBXO46, CYBC1, AGAP9, PNKP, RTEL1-TNFRSF6B, MYL5, NPIPB5, RAB3IL1, NRBP2, DPP7, MGRN1,
FLT4, BCAM, MED16, ATG4B, MAP3K11, ATF6B, ZNF692, MAFK, TAFAZZIN, PRR36, TP53I13, EMILIN1, NEURL4, AHDC1, AC093838.4, PEX6, IRX3, ISLR, TEAD3, KMT2B, PHLDB1, PPP1R16A, ADAM33, RNPEPL1, PTPN23
